Organism: Homo sapiens
Source: Harmonizome dataset GeneSigDB Published Gene Signatures
Set type: PubMedID
Association: gene-PubMedID associations by PubMedID of publication reporting gene signature
Measurement: association by data aggregation

Genes (49):
ABCC10 ATP11B ATP13A3 AVEN BCL11A C1QBP CARNMT1 CCT3 CFAP68 DBF4 DKC1 ELK4 EMC7 FOXO1 GFOD3P GPI H1-2 H2AC19 H2AC6 H2BC21 HSPA9 INTS13 IPO7 KLF2 LARS1
MRPL32 MYO6 NBEA NME1-NME2 NOD2 OTUD6B PABIR2 PAICS PDE4B RCN2 RIPK3 RPL37A RRP1B SLC39A8 SMAD5 SSBP1 TAPBPL TCERG1 TMEM147 TXN UXS1 VDAC1 ZBTB35 ZFAND5

Set: 17023574-Table2
Study: PMID:17023574
Link: http://genesigdb.org/genesigdb/signaturedetail.jsp?signatureId=17023574-Table2
